# positive regulation of uterine smooth muscle relaxation (GO:1900721)

Organism: Mus musculus
Source: miEAA, GO Annotations indirect mature

microRNAs (4):
mmu-miR-335-3p, mmu-miR-135a-5p, mmu-miR-543-3p, mmu-miR-135b-5p
